Organism: Caenorhabditis elegans
Source: WormEnrichr library GO Molecular Function AutoRIF
Set type: genes linked to the term through PubMed papers that mention both

Genes (23):
- ajm-1 (Apical junction molecule;Apical junction molecule ajm-1)
- ash-2 (B30.2/SPRY domain-containing protein;Set1/Ash2 histone methyltransferase complex subunit ash-2)
- dpy-21 (Lysine-specific demethylase 9)
- dpy-27 (Chromosome condensation protein dpy-27)
- dpy-30 (Dosage compensation protein dpy-30)
- htz-1 (Histone H2A.V)
- lin-11 (Protein lin-11)
- lin-12 (lin-12/Notch intracellular domain)
- lsy-27 (Zinc finger protein lsy-27)
- lys-4 (LYSozyme)
- mes-2 (Histone-lysine N-methyltransferase mes-2)
- mes-3 (Polycomb protein mes-3)
- mes-4 (Histone-lysine N-methyltransferase mes-4)
- mes-6 (Polycomb protein mes-6)
- metl-5 (rRNA N(6)-adenosine-methyltransferase metl-5)
- rbbp-5 (Retinoblastoma-binding protein homolog 5)
- rbr-2 (Lysine-specific demethylase rbr-2)
- rict-1 (RICTOR_N domain-containing protein;Rapamycin-insensitive companion of mTOR domain-containing protein)
- set-1 (Histone-lysine N-methyltransferase set-1;SET domain-containing protein)
- set-16 (PHD-type domain-containing protein)
- set-2 (Histone-lysine N-methyltransferase set-2)
- set-4 (Histone-lysine N-methyltransferase Suv4-20)
- wdr-5.1 (WD repeat-containing protein wdr-5.1)

Gene set: histone-lysine N-methyltransferase activity (GO:0018024)
